# HELT (helt bHLH transcription factor)

Organism: Homo sapiens
Source: ChEA3 tissue library, muscle
Content: genes co-expressed with the factor in samples of this tissue

Co-expressed genes (300):
PRDM13, ZCCHC12, PTF1A, NUP62CL, INSM2, NKX2-8, KLRG2, BARHL2, CRYGD, SLAIN1, TMPOP2, NKX2-4, GFI1, CKMT1A, GLB1L2, ERO1B, HOXD13, ZIC5, KRTAP19-1, ZIC2, BEX5, PODXL2, HMGN5, H2BW1, DHFR,
CITED1, MAGEB2, H2BC16P, MNX1, CSPG5, H2AC9P, CKMT1B, NMU, HMX2, PLAC1, RADX, RPS2, RP5-862P8.2, ASF1B, RBM11, FGF20, PDX1, HMGN2, CCNO, NKX1-2, FOXC1, GLS2, RPS4X, LBR, RFC5,
ESX1, FOXG1, CDC25A, SPDYC, CDC7, EN2, RP11-819M15.2, NKX2-2, CRYGFP, MAP7D2, MAPK8IP2, EXO1, PDSS1P2, PARP1, TMEM106C, CAMKV, FOXB1, HPRT1, RNF138, CTD-2358C21.2, HMX3, PSPC1P2, CRTAC1, CCNE2, CDK2,
GPR27, TMEM132E, FANCI, FOXRED2, RP11-423H2.1, RP11-326I11.1, PRELID1P1, CDT1, HMGN2P31, SCML1, DMBX1, AC007919.18, BEX2, PABIR2, USP1, AD000091.3, RUMY4, POU3F2, RRM2P3, SCML2, ALG6, AGK, HMGN2P6, RBBP7, SRP9,
RPL36A, DUSP9, BLM, MZT1, SFTA3, AP000936.1, RP4-560B9.6, COLEC11, SMC1A, SMIM45, RFC3, PYGL, GLO1, RNASEH2A, FUCA1, NT5C3B, HEY1, ZIC3, SLC27A2, RPSA, NKX2-1, PRR14, LRCH2, E2F6P4, UPF3B,
NEMP1, ZWINT, HMGN1P35, CFAP90, THOC3, FANCD2, DLX4, NUP210, MCM4, H3P26, SYNGR4, GPC5, ANKRD34B, CBY2, HDAC1, DKKL1, TP73, RAC3, MYBL2, GLA, TIMELESS, IRS4, YWHAE, PRPS1, HMX1,
KRT222, AC091654.7, RP6-24A23.6, DONSON, RHOV, CDC45, XRCC6, DCLRE1A, DARS2, NXT2, CCSAP, CARMIL3, NDFIP2, NCAPD3, NR5A1, NUP133, CSNK1E, RDM1, DTL, NUP205, ATP12A, SOWAHA, RHBDL3, VN1R11P, CENPH,
EMX1, TEX14, B4GALT6, FEN1, COCH, TSPAN6, HAUS6, RRP1B, RP11-889L3.4, MAD2L1, SOX21, PCNA, PSMC3IP, SNRPB, TMSB15B, SP9, IL13RA1, RAB6D, NCAPG2, FANCA, KCTD13, BORA, TXLNG, ZAR1L, RRM1,
FAM89A, NKRF, CDC6, GMNN, CNFN, PMAIP1, CDS1, SHISAL2B, UTF1, RCN2, BEND4, MCM2, YOD1, OLIG2, LIG1, MTFR2, EDARADD, MMGT1, C1QBP, RFC2, CD19, E2F2, PCYOX1L, BCOR, LARGE2,
GRK6, ERCC6L, GPC3, RPL39, RUMY1, RP11-746P2.3, CBS, GPR180, RP11-659G9.1, ANGPTL6, RAD54L, EEF1G, ZBED10P, H4C7, CXCR4, RUMY2, CDCA5, CDK1, GXYLT1, DESI2, CFAP119, C7orf57, C8orf33, GINS1, PHGDH,
JPT2, PAX9, DIS3, CENPU, GC, MCM6, SMKR1, CALCB, HOXD10, MMP23A, RNF40, HMGN1, GMCL1, MCM3, ZBTB33, RAD51AP1, TICRR, RP11-137J7.3, RPA2, SLC25A47, MIS18A, TFAM, FAM199X, DSG2, GSTM3P1,
SLC35B4, ETNK2, C9orf40, RP11-364B14.3, ADAMTS16, RECQL4, HNRNPA1, SPINK2, HMGN2P18, RP11-665C16.8, DACH1, INA, MGME1, FOXM1, RUMY3, CCT4, MCM10, GLDC, DEPDC1, AGBL5, CTD-3214H19.4, NCAPH2, SDE2, PAQR3, ABCB10
